drusen
Homo sapiens, Harmonizome dataset GeneRIF Biological Term Annotations

Drusen (singular, 'druse') are tiny yellow or white accumulations of extracellular material (lipofuscin) that build up in Bruch's membrane of the eye. (Human Phenotype Ontology, HP_0011510)

Set type: biological term
Association: gene-biological term associations from literature-supported statements describing functions of genes
Measurement: association by literature curation

Genes (10):
- RGR (retinal G protein coupled receptor)
- LIPC (lipase C, hepatic type)
- ABCA1 (ATP binding cassette subfamily A member 1)
- CFB (complement factor B)
- CRB1 (crumbs cell polarity complex component 1)
- CFH (complement factor H)
- APOB (apolipoprotein B)
- CFI (complement factor I)
- ARMS2 (age-related maculopathy susceptibility 2)
- EFEMP1 (EGF-like fibulin extracellular matrix protein 1)
